Organism: Homo sapiens
Source: Enrichr library HuBMAP ASCT plus B augmented w RNAseq Coexpression
Set type: marker genes of a cell type
Resource: https://hubmapconsortium.github.io/ccf-asct-reporter/

Genes (102):
- ABCA12 (ATP binding cassette subfamily A member 12)
- ADGRF4 (adhesion G protein-coupled receptor F4)
- AHNAK2 (AHNAK nucleoprotein 2)
- ALDH1A3 (aldehyde dehydrogenase 1 family member A3)
- ALDH3A1 (aldehyde dehydrogenase 3 family member A1)
- ALDH3B2 (aldehyde dehydrogenase 3 family member B2)
- ANXA8 (annexin A8)
- ANXA8L1 (annexin A8 like 1)
- BNC1 (basonuclin zinc finger protein 1)
- CALML3 (calmodulin like 3)
- CALML5 (calmodulin like 5)
- CDH3 (cadherin 3)
- CDSN (corneodesmosin)
- CLCA2 (chloride channel accessory 2)
- CLDN1 (claudin 1)
- COL17A1 (collagen type XVII alpha 1 chain)
- CRCT1 (cysteine rich C-terminal 1)
- CTNNB1 (catenin beta 1)
- DSC3 (desmocollin 3)
- DSG3 (desmoglein 3)
- DSP (desmoplakin)
- DUOXA1 (dual oxidase maturation factor 1)
- EGFR (epidermal growth factor receptor)
- FAT2 (FAT atypical cadherin 2)
- FGFBP1 (fibroblast growth factor binding protein 1)
- FOXC1 (forkhead box C1)
- FOXN1 (forkhead box N1)
- GJB3 (gap junction protein beta 3)
- GJB4 (gap junction protein beta 4)
- GJB5 (gap junction protein beta 5)
- GPR87 (G protein-coupled receptor 87)
- GRHL3 (grainyhead like transcription factor 3)
- GSDMC (gasdermin C)
- IGFL1 (IGF like family member 1)
- IL20RB (interleukin 20 receptor subunit beta)
- ITGB4 (integrin subunit beta 4)
- ITGB6 (integrin subunit beta 6)
- IVL (involucrin)
- KLF5 (KLF transcription factor 5)
- KLK5 (kallikrein related peptidase 5)
- KLK8 (kallikrein related peptidase 8)
- KRT13 (keratin 13)
- KRT14 (keratin 14)
- KRT15 (keratin 15)
- KRT16 (keratin 16)
- KRT16P3 (keratin 16 pseudogene 3)
- KRT16P6 (keratin 16 pseudogene 6)
- KRT17 (keratin 17)
- KRT4 (keratin 4)
- KRT5 (keratin 5)
- KRT6A (keratin 6A)
- KRT6B (keratin 6B)
- KRT6C (keratin 6C)
- KRT75 (keratin 75)
- KRT78 (keratin 78)
- KRTDAP (keratinocyte differentiation associated protein)
- LAMA3 (laminin subunit alpha 3)
- LAMB3 (laminin subunit beta 3)
- LAMC2 (laminin subunit gamma 2)
- LGALS7 (galectin 7)
- LGALS7B (galectin 7B)
- LIPK (lipase family member K)
- LY6D (lymphocyte antigen 6 family member D)
- NECTIN4 (nectin cell adhesion molecule 4)
- NTF4 (neurotrophin 4)
- PERP (p53 apoptosis effector related to PMP22)
- PGLYRP3 (peptidoglycan recognition protein 3)
- PKP1 (plakophilin 1)
- PKP3 (plakophilin 3)
- PNLIPRP3 (pancreatic lipase related protein 3)
- PTHLH (parathyroid hormone like hormone)
- RAET1L (retinoic acid early transcript 1L)
- RNASE7 (ribonuclease A family member 7)
- S100A14 (S100 calcium binding protein A14)
- S100A2 (S100 calcium binding protein A2)
- S100A7 (S100 calcium binding protein A7)
- SACK1B (scaffolding CK1 anchoring protein B)
- SBSN (suprabasin)
- SCEL (sciellin)
- SDC1 (syndecan 1)
- SDR16C5 (short chain dehydrogenase/reductase family 16C member 5)
- SEMA3F (semaphorin 3F)
- SERPINB13 (serpin family B member 13)
- SERPINB3 (serpin family B member 3)
- SERPINB4 (serpin family B member 4)
- SERPINB5 (serpin family B member 5)
- SERPINB7 (serpin family B member 7)
- SFN (stratifin)
- SNAI2 (snail family transcriptional repressor 2)
- SPRR1A (small proline rich protein 1A)
- SPRR1B (small proline rich protein 1B)
- SPRR2A (small proline rich protein 2A)
- SPRR2D (small proline rich protein 2D)
- SPRR2E (small proline rich protein 2E)
- SYT8 (synaptotagmin 8)
- TACSTD2 (tumor associated calcium signal transducer 2)
- TFAP2A (transcription factor AP-2 alpha)
- TNS4 (tensin 4)
- TP63 (tumor protein p63)
- TRIM29 (tripartite motif containing 29)
- WFDC5 (WAP four-disulfide core domain 5)
- ZNF750 (zinc finger protein 750)

Gene set: Basal Cells Of Terminal Ciliated Ducts Of Submucosal Glands (id:65)
